Organism: Homo sapiens
Source: Harmonizome dataset HMDB Metabolites of Enzymes
Set type: metabolite
Association: protein-metabolite associations by manual literature curation
Measurement: association by literature curation

Genes (34):
LIPA APOA4 APOC3 APOB MGLL CETP LIPF MOGAT2 APOA1 CEL LPL CPT2 SLC27A1 APOA5 LIPG LIPE PNLIPRP2 PLB1 LIPC PNPLA4 PNLIPRP1 PNLIP DGAT1 CES1 DGAT2
MTTP CD36 PNPLA3 MOGAT1 CPT1A APOE P4HB CPT1B MOGAT3

Set: TG(14:0/18:4(6Z,9Z,12Z,15Z)/20:3(5Z,8Z,11Z))
Link: http://www.hmdb.ca/metabolites/HMDB42793
